trophozoite
Homo sapiens, Harmonizome dataset TISSUES Text-mining Tissue Protein Expression Evidence Scores

A protozoan, especially of the class Sporozoa, in the active stage of its life cycle. (BRENDA Tissue and Enzyme Source Ontology, BTO_0001397)

Set type: tissue
Association: protein-tissue associations from automated text-mining of biomedical literature
Measurement: association by text-mining

Genes (529):
KRT9, BAG1, KRT7, KRT20, CD79A, MUC2, EML4, CDX2, PIP, CDH1, MUC5B, ALK, GPAT3, TSPO, ZNF675, MLH1, NRAS, MUC6, BAG5, UPRT, CENPV, MUC1, RNF175, KRAS, HSPA4,
MSH2, CPA5, P4HB, CD4, TPI1, CD99, CHRM2, HRAS, CD36, NAPSA, GNPDA2, ACP3, TP53, AIG1, ENO1, CRABP1, HSPD1, SCARB2, DHFR, DHODH, GNPDA1, KRT83, KRR1, TRDMT1, LPO,
EPB41, KDELR1, TNF, CACNA1G, PKLR, LTF, SRCAP, GPI, SCARB1, PFN2, PFN4, PKM, HSP90AA1, RPL21, FN1, HK1, CHGA, ERBB2, ROS1, PMS2, HKDC1, PFN1, CD9, CTSL, G6PD,
ANK1, NEUROG1, KRT8, CTSB, CHRM3, LRRN4, KLK3, MSH6, CALM2, CALM3, CALM1, MLANA, PIK3CA, ZNF135, REXO4, CDKN2A, ENO2, ADK, GLYATL1, ENPEP, RUNX3, SYP, ZNF224, CAT, ORC1,
DERA, MDH1, CALB2, SRC, KRT5, SOD2, ATG3, GSR, LARGE2, GLRXP3, ZFP1, PDXK, PWP1, CYLC2, DPAGT1, DNAH8, ORC5, ALB, PPT2, PCNA, MGAM, TUB, CEL, LDHA, HTN1,
RPE, NKX2-1, HDAC7, TYMS, LCT, IGHV3-9, GAPDH, MDH2, CAGE1, GNPNAT1, RPS2, PAPSS1, GSPT1, ICAM1, ALAS1, COQ6, TG, RAD52, RPS14, SERPINB3, IL4, UPP1, ITGA2, EGFR, GYPE,
WRN, PUS1, ALPG, ALPL, ALPP, PHF12, CHN2, H2AC20, LYZ, H2AC19, H2AC18, DECR1, UPK3B, FGF6, RACK1, NIT2, OR10A4, SYNE2, ME1, RBKS, CD74, MYB, LGALS12, CRTC1, PFKM,
TXN, ATP4B, CACTIN, CD59, SLC71A1, APRT, GMPR2, MAML2, RHBDL1, CALR, MUC4, DHPS, ESR1, PTGS2, RPS13, CNN2, NT5E, TUBA1A, G6PC1, IDH2, H2AC14, H2AC7, H2AC12, POLR3B, H2AJ,
MACROH2A2, CLEC2A, H2AC17, H2AB2, H2AB1, H2AZ2, PTPRC, SAG, H2AC11, RAB2A, EMP2, TNFRSF8, H2AC4, H2AC8, PTK2, MYD88, PNLIP, TPP1, RPS10, IL1B, HBA2, HDAC9, RSPH1, GAST, RPL27A,
LHFPL5, SRM, FTL, RPS27, NELFCD, CHFR, MGAT4C, COPE, ADGRL1, PKN2, MACROH2A1, HK3, FTH1, RPS17, OTC, CTBP2, CSN1S1, GPX6, MIF, RAD54B, PDPN, HEMGN, TREH, CSF2, FMN1,
OXSM, MED23, REM1, HBA1, GSTA3, IL1A, GSTA4, GSTA2, PRICKLE2, RPL10, GSTA1, LCP1, MSLN, TJP2, NCBP3, NOX1, CAMTA1, FUT4, SLC2A5, MT3, PLA2G1B, GEN1, CXCL8, MEGF6, DACT2,
FDPS, TSR1, CTSC, PRDX6, GLB1, HIC1, CMPK1, PIGC, TLR4, MCM7, CASP3, GYPA, UMPS, CD34, MAF1, S100A9, GALM, TARS2, TOX4, CAPN7, TFF2, ODC1, CTNNB1, DYRK2, MCCC1,
NPL, ATP6V0A1, RPL3, H4C14, H4C5, H4C12, H4C6, H4C8, H4C1, H4C2, H4C3, H4C9, H4C15, H4C11, H4C4, H4C16, H4C13, CD68, SELENBP1, TJP1, COTL1, PGM3, HDAC3, PGK1, PRICKLE1,
SCN10A, IL2, DICER1, RAB1A, CD86, TF, ACER3, CDIPT, DBF4, RUVBL1, VPS4A, GDA, ATP5F1E, CHKA, ABHD14A, XPO5, YKT6, DSG2, MCM8, NOS2, SPAG6, MLC1, CAND1, ME2, SENP6,
ARG1, CLDN1, PGAM2, IL10, IFNG, EGOT, PAK3, CLDN7, FOXJ2, IDO1, CD80, SEC61A1, PLEK, TRIO, CDC45, SLC25A16, RPL7A, MMAB, CXCL10, CST1, SPARC, MERTK, PGAM1, TGM6, ERH,
ADGRL3, PRF1, H3-7, H3-3A, H3-3B, CCL2, GOT1L1, POU2F2, FAF1, CAMKV, SPINT2, TRIM37, IL3RA, SRA1, THY1, IFNA21, HPRT1, RPS16, ADA, UNC93B1, IFNE, FDFT1, CR1, FASN, NCR1,
NF2, TSPYL2, ARF5, FMN2, CNST, ATP12A, MCM6, ATP4A, PTGER4, PGR, PEX2, ME3, GAK, MAPK1, DAND5, RUVBL2, IFNA17, EZR, SPON2, ENTPD2, DHX9, SI, MCM2, DGAT1, ASAP1,
CAMLG, PXN, ZNF35, METAP1, PAG1, GALNT12, ARF6, PID1, TUBB, PANX2, DUSP4, CALU, YJU2B, TPR, CD2BP2, ETV6, DAB2IP, GATA3, HLA-B, IGF2, NXN, SFN, WT1, LEMD3, KRT14,
PTGER2, MFRP, BCL2A1, SLK, EIF3A, ABCE1, MUC13, SMUG1, TRIM47, ANXA7, RBM17, IFI30, TMPRSS2, TICAM2, CCNH, DEFA5, CLDN18, STAT6, ROM1, FDXR, SEMA3B, CD40, ST3GAL3, CCR5, COL14A1,
NCBP1, NOXO1, FBP1, FZD8, STAT1, SLC20A2, PTN, METAP2, PEX19, FZD10, WWTR1, RAB11A, MED28, CTNNA1, POU2F1, KAT5, HAGH, SERPINB6, KIF1B, CHST3, FZD5, FZD9, PROP1, BRCA1, PAF1,
PMP2, TAMALIN, DKK2, SERPINA4, FLNB, FNDC3A, ZNF77, JPT1, FZD6, IL18BP, RAE1, SLC34A2, ATF1, SFRP5, HAT1, TFF3, ERBB3, PNP, TXNDC9, NDUFB9, RAB5A, PLAG1, MCOLN1, ENO3, CD37,
ACOT7, SYK, ANXA1, MED12
